Organism: Homo sapiens
Source: Probes & Drugs

Targets (7):
- APH1A (aph-1A gamma-secretase subunit): cellular pActivity 9.66
- APH1B (aph-1B gamma-secretase subunit): cellular pActivity 9.66
- NCSTN (nicastrin): cellular pActivity 9.66
- PSEN1 (presenilin 1): cellular pActivity 9.66
- PSEN2 (presenilin 2): cellular pActivity 9.66
- PSENEN (presenilin enhancer, gamma-secretase subunit): cellular pActivity 9.66
- SPPL2A (signal peptide peptidase like 2A): cellular pActivity 8.0

Compound: LY411575
